# CYCLOBENZAPRINE

Organism: Homo sapiens
Source: Probes & Drugs

Targets (36):
- ADRA1A (adrenoceptor alpha 1A): biochemical pActivity 6.58; cellular pActivity 6.33
- ADRA2C (adrenoceptor alpha 2C): antagonist; biochemical pActivity 5.41
- ALOX15 (arachidonate 15-lipoxygenase): biochemical pActivity 4.4
- AOX1 (aldehyde oxidase 1): inhibitor
- APEX1 (apurinic/apyrimidinic endodeoxyribonuclease 1): biochemical pActivity 5.35
- CACNA1B (calcium voltage-gated channel subunit alpha1 B): cellular pActivity 5.0
- CHRM1 (cholinergic receptor muscarinic 1): biochemical pActivity 6.75
- CHRM2 (cholinergic receptor muscarinic 2): biochemical pActivity 6.64; cellular pActivity 5.55
- CHRM3 (cholinergic receptor muscarinic 3): biochemical pActivity 6.46
- CYP1A2 (cytochrome P450 family 1 subfamily A member 2): biochemical pActivity 4.9
- CYP2D6 (cytochrome P450 family 2 subfamily D member 6 (gene/pseudogene)): biochemical pActivity 5.2
- DRD2 (dopamine receptor D2): biochemical pActivity 5.44
- DRD3 (dopamine receptor D3): biochemical pActivity 5.96
- HRH1 (histamine receptor H1): biochemical pActivity 7.68
- HTR1A (5-hydroxytryptamine receptor 1A): biochemical pActivity 5.31
- HTR2A (5-hydroxytryptamine receptor 2A): antagonist; biochemical pActivity 7.36; cellular pActivity 6.02; drug target
- HTR2B (5-hydroxytryptamine receptor 2B): antagonist; cellular pActivity 5.9
- HTR2C (5-hydroxytryptamine receptor 2C): antagonist; biochemical pActivity 6.06
- HTR6 (5-hydroxytryptamine receptor 6): antagonist
- HTR7 (5-hydroxytryptamine receptor 7): antagonist
- KCNH2 (potassium voltage-gated channel subfamily H member 2): biochemical pActivity 6.46
- KMT2A (lysine methyltransferase 2A): biochemical pActivity 4.75
- LMNA (lamin A/C): biochemical pActivity 4.95
- MEN1 (menin 1): biochemical pActivity 4.75
- MTOR (mechanistic target of rapamycin kinase): cellular pActivity 4.68
- NFO: biochemical pActivity 4.6
- OPRK1 (opioid receptor kappa 1): biochemical pActivity 5.57
- PMP22 (peripheral myelin protein 22): biochemical pActivity 4.32
- RET (ret proto-oncogene): biochemical pActivity 6.52
- SLC6A2 (solute carrier family 6 member 2): inhibitor; biochemical pActivity 6.42
- SLC6A4 (solute carrier family 6 member 4): inhibitor; biochemical pActivity 8.15
- TGR: biochemical pActivity 4.6
- THPO (thrombopoietin): biochemical pActivity 4.8
- TLR4 (toll like receptor 4): inhibitor
- TP53 (tumor protein p53): biochemical pActivity 4.9
- TSHR (thyroid stimulating hormone receptor): biochemical pActivity 5.1
